Organism: Danio rerio
Source: Gene Ontology annotations
Aspect: biological process
Evidence codes: IBA biological aspect of ancestor; IEA electronic annotation

Genes annotated directly (2):
- si:dkey-86e18.1 (si:dkey-86e18.1): involved in, IEA
- prpf18 (PRP18 pre-mRNA processing factor 18 homolog (yeast)): involved in, IBA

GO term: generation of catalytic spliceosome for second transesterification step
Conformational rearrangement of the spliceosomal complex containing the RNA products from the 1st step of splicing to form the catalytic site for the second step of splicing.
Identifier: GO:0000350
Synonyms: formation of catalytic spliceosome for second transesterification step
Parent terms: is a protein-RNA complex assembly; part of spliceosomal conformational changes to generate catalytic conformation
